Organism: Drosophila melanogaster
Source: FlyEnrichr library GO Biological Process 2018
Set type: genes annotated to a Gene Ontology biological process

Genes (40):
Cat, Pten, Pkc53E, foxo, Sin3A, CSN5, hop, Atu, lwr, heix, Nurf-38, dom, CG1572, cpo, Ras85D, mfas, Dif, pxb, Wnt4, Akt, CG10764, CG4793, fz2, Kr, Bgb,
Galphaf, CG5033, CG13559, sls, dsf, fz, EcR, E2f1, Cyt-b5, dl, DCTN3-p24, Bro, RyR, Sod2, msl-3

Set: regulation of hemocyte proliferation (GO:0035206)
